# MET activates PTK2 signaling

Organism: Homo sapiens
Source: Harmonizome dataset Reactome Pathways 2024
Set type: pathway
Association: protein-pathway associations from curated pathways
Measurement: association by literature curation

Genes (30):
- COL11A1 (collagen type XI alpha 1 chain)
- COL11A2 (collagen type XI alpha 2 chain)
- COL1A1 (collagen type I alpha 1 chain)
- COL1A2 (collagen type I alpha 2 chain)
- COL24A1 (collagen type XXIV alpha 1 chain)
- COL27A1 (collagen type XXVII alpha 1 chain)
- COL2A1 (collagen type II alpha 1 chain)
- COL3A1 (collagen type III alpha 1 chain)
- COL5A1 (collagen type V alpha 1 chain)
- COL5A2 (collagen type V alpha 2 chain)
- COL5A3 (collagen type V alpha 3 chain)
- FN1 (fibronectin 1)
- HGF (hepatocyte growth factor)
- ITGA2 (integrin subunit alpha 2)
- ITGA3 (integrin subunit alpha 3)
- ITGB1 (integrin subunit beta 1)
- LAMA1 (laminin subunit alpha 1)
- LAMA2 (laminin subunit alpha 2)
- LAMA3 (laminin subunit alpha 3)
- LAMA4 (laminin subunit alpha 4)
- LAMA5 (laminin subunit alpha 5)
- LAMB1 (laminin subunit beta 1)
- LAMB2 (laminin subunit beta 2)
- LAMB3 (laminin subunit beta 3)
- LAMC1 (laminin subunit gamma 1)
- LAMC2 (laminin subunit gamma 2)
- LAMC3 (laminin subunit gamma 3)
- MET (MET proto-oncogene, receptor tyrosine kinase)
- PTK2 (protein tyrosine kinase 2)
- SRC (SRC proto-oncogene, non-receptor tyrosine kinase)

Link: https://reactome.org/PathwayBrowser/#/R-HSA-8874081
